Transcription factor: PBX1 (PBX homeobox 1)
Species: Homo sapiens
Database: ChEA3 tissue library, lung
Content: genes co-expressed with the factor in samples of this tissue

Co-expressed genes (300):
SPATS2, HACE1, IRAK1BP1, DNAJC16, EIF2AK2, RP11-648O15.1, DYNLL1P7, CELP, PTGR2, ZNF219, CTC-425K20.1, LYRM2, RP11-367G18.2, RPL21P42, TCEAL3, RPL21P66, CLIC4P1, PPEF1, GRIK4, RWDD4P1, BTBD10P1, USP48, AC073065.3, TIMM23B, ZNF616,
CTD-3214H19.12, CTD-2550O8.5, SREK1IP1, FAM153CP, RPS15AP11, IZUMO2, PPP3CB, RP11-737O24.3, RP11-23E10.4, GNAI3, C12orf43, TMCC1, CTC-539A10.7, RP11-203F10.6, HVCN1, IZUMO1, RGS22, IPO7P2, ZNF264, ARID1B, APCDD1, ANKRD11, NUFIP1P1, SMAD9, CFHR1,
RFX4, RPL21P126, THAP3, RCL1, SLC25A30, TASOR, AC004953.1, ZNF814, RP1-99E18.2, GJC1, FADS6, ZKSCAN1, FARP1, NPY6RP, AOPEP, MPDZ, SLC4A8, SMAD2, GPR82, TTC28, OLAH, ACBD7, ZNF350, C5AR2, RP11-804M7.1,
GTF2IP7, UNC5C, NTRK3, TBCEL, SDHC, LARGE1, HERC2P9, ZNF280D, ABRAXAS1, RBM20, KCNJ16, NACC2, BMPR1A, TMEM17, EIF1AX, UEVLD, RNF141, DZIP3, SFT2D2, FBXL20, FRA10AC1, AC013399.3, ARHGAP28, CATSPER2, ZNF662,
RPL32P3, FLVCR1, AGO3, ZNF621, DPY19L3, VHL, RP11-226E21.4, MMP24OS, PYGO1, NPAP1, GAS7, REV3L, RPL21P67, NSUN5P1, ZNF780A, ZNF8, PLEKHH2, UBN2, ZNF334, ABI2, ZNF618, ZBTB37, TRAPPC12, TRIM66, ZBED5,
AGBL1, ZSCAN29, RP3-403A15.5, ZNF490, ATF4P3, ZNF704, SOX5, KANK2, HOGA1, CLASP2, NPM1P27, DAND5, ROBO2, DMAC2L, ZFYVE16, FZD3, RP11-390M11.1, TUBB2BP1, CFAP184, NFIB, ARPIN, CNTLN, NPHP3, ACACB, AC008565.1,
ZNF135, HECTD4, CCDC14, TIA1, DENND2C, PGR, PRKD3, RUNX1T1, NFAT5, GHR, PLEKHA5, CLCC1, PTPRD, BAZ2B, TRPV1, CEP112, SBF2, CPLANE1, ABCA6, PDE8B, ZNF225, PLCH1, TRIM56, STON1, STOX2,
GOLGA8N, UTP14C, LRRD1, ZNF445, ZNF684, RFTN2, RHOBTB1, ARHGAP21, MBD5, HERC2P2, LIMD1, FREM1, NBEA, STARD9, CCDC90B, MED13L, KYNU, ZNF780B, KANSL1L, MTUS1, UNC13C, MCFD2, PLA2R1, KCTD1, STX7,
MTMR10, PEAK1, ZNF37BP, KCNC4, ZNF532, MTCO1P11, BEND7, S100PBP, GLB1L3, ULK2, PXMP4, NOPCHAP1, CHDH, TCF4, GAB1, ZDHHC24, PRDM6, ZDHHC14, NF1, USP34, RAVER2, FHIT, GK5, ZNF426, INSYN1,
ERVFRD-1, MYH3, P2RX3, MBTD1, PDE7B, ALG10B, SMG1, DST, FRK, CCDC144CP, PARD3, SHPRH, CCDC144A, ZNF423, ITGA8, PBRM1, INTU, DIP2C-AS1, ARHGEF15, BX004987.1, SNX18P3, LPP, WDR11, ROCK2, BMS1P1,
PPP1R12B, SCAI, SPECC1, PRDX3P4, COBLL1, TARM1, POLR2J3, FREM2, AP000769.1, IPO5P1, HOOK3, SNX22, USP6NL, SETBP1, SRGAP1, DMD, SMAD5, GRIN2B, RP11-680E19.1, ZNF470, LRWD1, MAML3, RP11-506B6.7, GSTM2, ACSM2B,
HECTD2, IRGQ, SOS1, NEDD4, FBXO24, MDM4, BKGD, CCDC180, FMC1, GEN1, AKR1C2, SCIMP, PDE3A, DNM1P51, TTLL3, MRI1, ASPA, ZNF514, NFASC, TFDP2, PRKAA2, ANKRD20A5P, ANKRD40, NPIPB4, WDPCP
